Organism: Canis lupus familiaris
Source: Gene Ontology annotations
Aspect: molecular function
Evidence codes: IEA electronic annotation

Genes annotated directly (1):
- LEPR: enables, IEA

GO term: leptin receptor activity
Combining with the fat-cell specific hormone leptin and transmitting the signal from one side of the membrane to the other to initiate a change in cell activity.
Identifier: GO:0038021
Parent terms: is a cytokine receptor activity
